# BACH1 (BTB domain and CNC homolog 1)

Organism: Homo sapiens
Source: ChEA3 tissue library, lymphatic
Content: genes co-expressed with the factor in samples of this tissue

Co-expressed genes (300):
RP11-712B9.6, TNFAIP6, AC004824.1, AC004824.2, ZBTB21, KDM7A, AC073657.1, AC131263.1, CTA-276O3.4, GLIS3, NSD3, AL132640.1, ATP13A3, SIPA1L1, RP11-182I10.1, NONOP2, CLIP1, AC107081.1, STC1, HIVEP2, RP11-383J24.2, RP11-478C6.4, RP1-223H12.5, RP11-792A8.3, AL353662.1,
COX7CP1, CEP192, IGKV3D-20, RP11-201O14.2, PTH2R, RP11-573M3.3, AC008522.1, AC007347.1, RPS17P5, PNPLA5, ARFGEF2, PPM1D, AL645728.1, CTB-20D2.1, IGKV1D-16, RP11-15P13.1, RP11-46H11.2, AP000936.1, AL596220.1, FARP2, LHX4, AC011742.3, AC010522.1, TRAJ4, FAM193A,
RBBP8P1, SDE2, RUBCN, SRSF12, RP11-417N10.5, ARID5B, OTUD4, TUBB4BP2, RP11-491H9.4, RP11-588L15.1, RP11-253I19.4, RP5-1073F15.1, MIPEPP1, OR52U1P, RP11-544M22.3, EBAG9P1, TRAJ30, RP11-314N13.10, AL590762.11, AKR1B10P2, SPEN, AP000662.9, MEGF11, MTND4P23, OR7E115P,
RP4-673D20.5, TRAJ17, ADAMTS9, KRT8P34, KLF3P1, TBX4, CTD-2370N5.3, RP1-27O5.3, FAM228A, AC016894.1, RP11-212D19.5, PSMD10P1, RP11-829H16.5, SNRPGP4, NDUFA8P1, HMGN1P3, CTD-2623N2.3, SDHDP2, HMGN1P36, CYCSP32, RP11-142L1.3, AC006195.2, RPL26P35, ENPP7P8, EIF2S2P5,
AC062016.2, PIWIL2, CYP2B7P, RP11-109M19.4, CH17-60O17.11, IGHVII-44-2D, CTC-308K20.4, RP11-807E13.2, AANAT, RP3-453I5.2, MTNR1B, IFNA5, RP11-378G13.2, MYL12BP2, NFKB1, RP11-77K12.7, CTB-10G5.1, MGAT4EP, AC013267.1, LTV1P1, RPL21P123, MKI67P1, RP11-883G10.1, GJB2, GABRB2,
RP11-300D11.3, CHST10, BNIP3P27, ZNF562, PXT1, RP11-386I23.1, TRAJ10, NECTIN4-AS1, RP11-30L15.4, UPF3AP3, UBE2CP2, MTCO2P2, ZNF519P4, ZNF284, MAPK6P3, AP001258.5, RP11-114G11.3, AC005086.2, PABPC1P3, RPS4XP14, OR8S1, RP4-631H13.6, PPP1R13B, RP11-1113L8.6, RPS20P15,
RP11-708L7.9, ART1, RP11-62J1.3, RP13-130D24.1, CYCSP55, MTRNR2L6, MTRNR2L8, POU5F1P6, RPL12P18, RP11-718B12.5, RP11-428L21.2, PLSCR2, RPS3P2, MTND3P1, AC092933.4, FAM197Y6, MYL7, AL355480.2, RP11-1109M24.14, AC008914.1, AC010733.5, AL356289.1, RNF111, RPL34P6, SETD2,
CCDC62, RLIMP1, TRAJ8, AGGF1P8, CLN6, MTRNR2L11, ABCA1, CTD-3116E22.6, SESN3, TMED11P, FAM221B, SHISAL1, RGS17P1, STX8P1, RP3-342P20.2, IGKV1D-27, RP11-545M17.2, NECAP1, RPL23AP35, TLK1, NUBP1, CCR7, HNRNPA1P3, TENT4B, RP11-383F6.1,
SLC12A6, ARHGAP19-SLIT1, TPM4P1, RP11-668G10.2, GDPD4, RP11-96O20.4, GIT1, RP11-684B2.3, ZNF681, RBMY2FP, NDUFB5P1, PNLIPP1, CTBP2P4, GAPDHP62, MTRNR2L5, DYRK1A, FZD10, RP5-1022E24.6, RP11-692M12.5, RAB7B, RPL35P2, HOOK3, EP300, MTRNR2L10, CLEC9A,
GS1-124K5.10, CCNI, IL1B, NUCLEOLINP1, RP11-322D14.1, VRTN, RP11-166O4.4, RP11-420K14.3, CTBP2P6, RP3-391O22.3, PABPC1P1, CDH10, CLN8, AMD1P4, CLDN20, FRAT1, RPL7AP10, RP5-1000K24.2, RP11-274B21.1, FOXF1, SUN3, AKR1D1, ZNF92, PAPOLG, FAM197Y2,
RP11-423E7.1, AL691477.1, ZG16, MTRNR2L7, CTHRC1P1, FRMD7, CTC-454I21.3, ZCCHC7, RP11-406H23.5, OR7A17, CD55, CADM4, TRAJ3, BCLAF1P2, UBE3D, CTC-512J12.7, PRMT8, MTRNR2L2, RPS20P31, KRT8P46, TET2, ZNF571, RP11-401N16.2, RHOT1, SERPINE3,
ADGRE2, CTD-2262B20.1, OR10AE1P, IL1A, FAM181B, GID4, FTLP10, ZNF280C, RP11-428G5.7, RP11-29H23.5, MXD1, FOXP1, PAPPA, RP11-109N23.5, PLEKHA1, AKR1B15, HNRNPA1P53, SLC18A1, ABCB11, RP1-272E8.1, RP1-37M3.8, AC079248.1, CTD-2349B8.1, MTATP8P2, RP5-837O21.2
